phagosome acidification involved in apoptotic cell clearance
Caenorhabditis elegans, Gene Ontology annotations

Any process that reduces the pH of the phagosome, corresponding to an increase in hydrogen ion concentration, and occurs as a part of apoptotic cell clearance.

Identifier: GO:0090390
Parent terms: is a phagosome acidification; part of phagosome maturation involved in apoptotic cell clearance
Aspect: biological process
Evidence codes: IGI genetic interaction; IMP mutant phenotype

Genes annotated directly (1):
- rab-14 (Ras-related protein Rab-14): involved in, IGI with unc-108 PMID:20921409; IMP PMID:20921409
